# Primary somatosensory area, upper limb, layer 1

Organism: Mus musculus (genes given as human orthologs)
Source: Harmonizome dataset Allen Brain Atlas Adult Mouse Brain Tissue Gene Expression Profiles
Set type: tissue
Association: gene-tissue associations by differential expression of gene across tissues
Measurement: gene expression by in situ hybridization

High expression (1643):
DLG5, CHD8, NOXA1, LNPK, RPRD1A, RBM15B, UBE4B, MAGEH1, CA5A, DBR1, WDR12, NCOA1, RXYLT1, TGM4, LARP1, GNG3, FAM193A, FBXL20, TTC23, NCDN, ABRACL, RALGAPA1, CDH20, ORC6, WRNIP1,
PHLDA2, TMEM263, CIBAR1, AK1, BRD7, LRWD1, CDK10, SESN2, ZNF25, TTC7A, SRFBP1, RTL6, USP4, ARIH2, NAGK, VIRMA, CAB39, SRPK2, RNF4, CSTF3, APLP2, KCNQ2, WDR48, RNMT, UTP25,
KPNA1, TBP, PRKCSH, UBE2G1, PITX1, RHBDL1, IL20RA, SLC25A46, HMG20A, MS4A2, RBP2, TMEM221, MRPL48, MPHOSPH9, CXCR6, IL12B, IL23A, POFUT3, UBE2B, DYNLT5, RITA1, ACSM3, CSGALNACT1, XPO5, GAPVD1,
PDHB, ACAP1, NME7, ZNF180, ATP6V1B2, ATP6V0A2, TBL1XR1, KDM5B, ST6GALNAC6, CBFA2T2, CAMSAP2, IFRD1, BOD1, HNRNPF, UNC50, EMP2, NDRG3, CRYBB1, CRACR2B, AMMECR1L, ITGB7, THPO, ARHGEF39, GDAP1L1, RBBP4,
TMPRSS11E, DCTN6, GADD45A, PPP6R3, BIRC2, TRAK2, ZNF446, RAD51, EXT2, DTWD1, FUT1, PTH1R, TLNRD1, DTNB, KLF12, SACK1G, TECPR2, PANK1, NECTIN2, OMD, PSME3IP1, MLLT3, EMID1, KDM7A, GEMIN5,
C2orf69, ITGA3, MMP16, DUSP18, MYLK3, GIMAP6, CTU1, KATNAL1, RNF145, HGF, ADRM1, RANBP3, HSH2D, BOLA1, ATAD5, LRRC41, PCID2, HOXB3, FAM216A, RELCH, CCNT1, SGSM3, SLAIN1, BIRC6, PSMB3,
FAM131B, ASPSCR1, TIPIN, OSGEP, CAV2, CCT5, MYL2, DMGDH, NUBP1, BSN, RILPL2, MORC1, FHIP2A, RAPH1, ZFAND4, ARID4A, TMEM109, G2E3, ANKRD12, ITPA, ACAD10, CCR7, TRIM2, HPS6, RABEPK,
GSC2, MARK3, CAMTA2, QTMAN, MACROD2, MRPS17, CCDC9, SELENOK, CDC27, KCTD20, ZNF606, ZNF239, BAG4, MYO9A, DNASE1L2, PCSK9, EGLN1, PIR, HPGDS, PLK5, MAN1B1, ZNF507, GAL3ST1, RFC5, AMZ1,
SETD2, EPS8L3, NUSAP1, PUM2, SEMA3G, MBD1, WNT9A, SEC22A, FZR1, ADAD1, KLHDC1, PAOX, NCOR2, XAB2, FOXO3, TMEM68, ARHGEF2, TREM2, HAUS5, NECTIN3, RPS6KA3, OXSM, SELENOS, CELF3, ARHGAP9,
ABRA, INPP5D, TNFRSF19, HECTD2, FBXL19, PAK6, CBX4, SMARCC2, YTHDF1, SULT1C2, YWHAH, TRPC4AP, NAGPA, OSTM1, RIPOR1, RNF146, GATAD2B, TBC1D22B, TRIM11, MPRIP, NOB1, CNOT1, H2BC17, NFS1, MAP4K1,
TPRG1L, SHC2, TMEM42, EDN2, NPDC1, SLC25A51, TG, KRT82, CIRSR, STARD8, KPNA6, DCTN3, NEGR1, CCKAR, DNAJC10, IDI1, RNASEH1, MYO1B, DIS3L2, CUEDC1, FADD, MLLT1, EXTL1, UTP4, U2AF2,
METTL23, CCIN, MFAP1, CLINT1, RAB3GAP2, GIPR, TMEM168, HERC3, MRPL40, AIP, DENND1C, UQCC2, CCR9, STAP1, SPAG7, DLGAP3, GNL2, SRSF6, ZDHHC8, VCP, CASC3, TMEM143, CD8A, SFI1, PEBP1,
EVPL, NMD3, GREM1, RD3, SPCS1, TADA1, ANKRD52, KLHL41, DENND4C, ABHD14A, TMEM218, ZCWPW2, BMP1, RPP25, TMCC2, B3GNT7, EED, TLCD3A, BRF1, RBM7, FERMT2, DFFB, AGXT, CNOT10, TRAM1L1,
NUDT16L1, CBLC, DMTF1, BRWD3, POLB, METTL13, PCK1, GRID1, TSPAN15, DYM, ZNF416, HSPA2, RNF214, TMEM116, SNX15, POP1, DUOXA2, PRELID2, RTL1, F13B, SNRNP35, MEAF6, INHA, RMI1, VPS26C,
FBN2, DPP8, HLX, C5orf34, HEBP2, SPIN1, APH1A, SUMO1, MRPL53, SLC4A11, URB1, KIAA0319, PHOX2A, PDE4DIP, STARD3, SINHCAF, SP110, SLC1A5, TBXT, SVIL, GABRA1, ZNF277, H2BC7, ATL2, SCAMP4,
DDX19A, NT5DC2, UBL3, SCMH1, YPEL2, HLA-A, KLHL6, MAPK4, ADAT1, ME3, TPR, LSG1, TP53I11, NAP1L3, BLTP3B, B4GALT6, FOXL1, RBM5, SRM, SACK1D, EFNA5, CYRIB, MEDAG, KDM5C, FBXO46,
PCDHB15, ZNF280B, SNW1, SYNPO2L, DNASE1L1, NUDT5, EXOSC10, DDX46, PAPOLG, MAN1A2, TFAM, PADI3, ZGPAT, LYSET, TRIM27, ARPP19, RMND1, ACP3, RETREG3, AGO3, GLYCTK, RPF2, CNR2, RASAL3, PAK1,
SUSD4, KDM4B, ZCCHC24, C7orf25, OLFM2, TOR1AIP2, NRTN, SEC13, ZC3HAV1, IL13, COMMD3, DENND4A, CDC42SE1, LRRC4C, RAB1A, TMBIM4, PDCD4, HOXD12, SSB, EVA1A, HBEGF, B4GALT3, VASN, ZNF280D, HS6ST3,
SBNO1, IL1RAPL1, FBRSL1, RNF38, TCEAL9, TTLL1, HOXB1, CDK15, JMJD1C, IGSF6, CEP72, CHRM3, RTN4IP1, NCBP1, ERO1A, IPO7, STAMBP, TAOK1, TRPM6, NCAPD2, EIF2B1, SUPT6H, CYLD, CNBD2, CTNND2,
TIMM29, NIM1K, PLA2G4E, IRF2BPL, KLK5, C15orf40, YLPM1, FUT4, FUNDC1, IFNAR1, CDCA3, FBXL5, TRIM28, UBP1, FBXO11, CXCL17, HACL2, FBXO21, UNC45A, NME3, FNTB, PER2, SPSB3, TRIM9, TMED6,
SLC25A26, TRIM66, TNNT3, C1QA, JMJD4, FXR1, DEF6, POLL, DPP3, EFNB1, ARHGAP45, PDCD2, CRAT, POMGNT2, RAMP1, LMTK2, PPP2CB, ACBD5, INSYN1, CNEP1R1, AREG, CRY2, WDR43, KRT13, CLEC4F,
CHKA, RASSF3, CLIC1, LIPF, GRAMD1B, BNIP5, CER1, AVIL, OCIAD2, GPRASP3, CCDC73, TM9SF3, EIF3C, ABCA3, ZNF382, CCDC198, ATG4B, LOXL3, GGA1, ATOH8, CKAP5, SEPHS2, FOXK1, CNFN, ZBTB45,
HSF1, RAB5IF, NOAZFP, CFAP276, APBB3, ATAD1, KLF7, CANT1, PPP1R37, GPR158, TTI2, FAM110D, TPPP, TPD52L2, CCNG2, TRAPPC6A, TAF3, HMGCL, ATP6V0D1, SFRP5, CELSR3, CCDC92, GIPC1, KLRG1, AGO2,
GPR132, HAUS7, RUBCN, FXYD7, ENPP5, MRPL58, SMAD3, C14orf119, CD19, ITGB4, IL17B, EFCAB6, ZNF23, RNASE2, SLC1A2, FAM78A, AGMAT, KDM5A, PATZ1, CD84, CLIP1, TES, TUBGCP3, PNISR, ARL13A,
IGFN1, C3, FETUB, ZNF771, DLL4, KLHL28, MTTP, STRAP, ELOA, HMGCR, TRPM8, CCND1, HCAR1, QRICH1, CATSPERZ, ZSCAN30, FYN, ACKR3, PGLYRP3, BRSK1, SSH3, TRIM44, HSPE1, ZC3H18, HGS,
UBE2Q1, CD6, DHH, MACROH2A2, PTK2, POLR2H, CHRND, MTFR1L, FZD3, TMEM151A, UGP2, TAGAP, KIF22, OIP5, NEK6, ASGR2, RPS14, MIER2, UBA3, FBXW7, TBXAS1, SPATS2L, SRA1, GGT6, CASTOR2,
CDK11A, ZNF585A, CTDNEP1, DCTPP1, IRGQ, PTGIS, NOCT, AS3MT, USP7, NALCN, TMEM120B, DNAJC13, RSPO3, BTRC, GCA, C1QTNF2, PCDHB4, KCNN4, SNX9, ZFP28, CNOT9, SKAP2, NDUFAF3, PGS1, ARK2C,
CELSR2, XIAP, C9orf40, RAB12, MYSM1, DMBT1, LIMCH1, DSN1, CACNA2D1, WASHC5, WRAP53, GRXCR1, BLTP3A, CRISPLD1, THOP1, LOC101928220, DPF1, SCYL2, SH3PXD2A, LMCD1, MTHFD1, CNTROB, NDUFA8, IL1RN, DUSP9,
SLC2A13, PDZD8, ELOVL2, RAB6A, SDCCAG8, POLR1G, PPP1R3C, ERF, KBTBD7, RNF6, TAF1D, TBC1D31, PDE8B, EML1, USP49, TMOD4, URB2, IGFBP6, CAPN5, GNL3, KIAA1191, KLHL30, TAF1A, TAPBPL, GABPB2,
COPG1, MOB1B, GNB1, SLAMF6, DZIP1L, ASF1A, GTF2F1, TMEM220, ULBP1, TINAGL1, PWWP2A, MRPS18C, GPR55, SPATA2L, TMEM138, PROCR, TMEM86A, VGLL4, DYNC1H1, VDR, TBC1D20, LRRC57, RARG, TM7SF2, ID2,
CABP5, EIF4EBP1, KCNK5, NOTCH1, EP300, TM2D3, OTUD4, KLK8, DDX54, C14orf93, POLR3C, FSCN1, DACT2, SHB, TRIM65, LSM6, PLBD2, GOLGA2, MBIP, UXS1, PARP6, FGF8, NFATC4, DRC1, PLD4,
ESM1, TTC8, TGFBR1, ERAS, TCP11X2, MFAP4, FAM133B, OAF, CACNB3, COX11, OPN1SW, TAF4, MCL1, ETFA, ACER2, MAP3K11, SEC24C, RARS2, SDR42E1, FKBP15, NELFE, SLC39A1, C19orf67, SARNP, MRPL51,
BSND, TRMO, PPP1R21, CDC42SE2, LEMD2, CEBPD, RNF114, SFMBT1, LPIN3, DPP9, FUT2, APBA2, SSR4, DAPP1, SPRY2, HKDC1, PROKR1, HAO2, FAM81B, MRPS34, PRR29, TBC1D24, SRGAP3, PDE7B, TAB2,
WDR26, CCSER1, PAF1, ADIPOQ, C9orf78, NDOR1, FBLN5, PCLO, HNRNPUL2, POFUT4, OXNAD1, TMEM132D, SLC46A3, GID8, TAF2, DDN, LTK, ZFP41, IL18, PGBDF, RGS4, PPP4R4, BLM, MND1, DPPA5,
YWHAZ, BEGAIN, PRSS36, NXN, TRAPPC14, TRAPPC11, LBR, LPIN1, CAPN3, ADCY9, DNAJB12, DNHD1, ACYP1, GLCCI1, ULK4, MORN5, RTP4, TLR1, VASH2, SERPINI1, ARAF, ASB13, DLGAP2, TTBK1, JDP2,
FAM20A, LRP1, AKT1S1, RNF113A, SENP3, DERL2, IFFO2, SMIM3, FCGR2B, SV2B, PLEKHA4, DTD2, METTL9, DPY19L1, MFAP3, REG1A, TFPT, KMT5A, GNG12, VGF, FRS2, GPBP1L1, CD48, NOP2, TCAF2,
MRPL36, EZH2, SPAM1, SLC25A20, SLC5A8, SMAP1, TTLL11, ADAM20, TRPC6, RBM3, PPP1R3F, YIPF4, FBXL9P, GBP6, TM4SF5, BRIX1, PCSK2, DOLPP1, LRRTM4, CASR, COL19A1, DARS2, E2F8, KSR1, TESK1,
CNTN3, RALY, CCT3, LOC100130301, KLK7, ICAM2, EPB41L2, IMPG2, GAB2, AGPAT4, F2RL1, SLC75A1, DHX30, EMILIN3, NPC2, BLVRB, EVI2B, KRT222, ABHD6, ZFP36, MAN2A1, SUGCT, EIF1AX, MIDN, RBM8A,
PLEKHF1, SIKE1, PARP14, HOXB8, FAM168B, PLA2G4B, GUCY2D, SDC3, RPUSD1, RAD1, XRCC4, PPM1H, NECAP2, RNF103, NPHP4, TRMT1L, GNL1, CLEC18B, CDC26, ANK3, MCM3AP, SYT1, ZNF335, FOXC1, TRUB2,
TNR, PHKA2, MRPL18, DLGAP1, AIPL1, CCDC88A, MRPL30, NNMT, LRRC8D, AP2A2, KYAT3, UBL4A, MRTFB, KLF6, CUL9, MPV17L, P3H2, CRIP3, NAT14, GIGYF2, FMO5, RBM34, PIGG, GCNT2, MRPS5,
TTC4, CCHCR1, CA11, TTC14, CES4A, CPLANE1, HDAC9, MCOLN2, THBS4, KNL1, SOX8, EXOC3, KPTN, SETD3, CARS1, NAT10, ADTRP, POGLUT1, COX14, KLHL42, CDH26, JSRP1, EIF4E3, ZNF597, MTG2,
CTSF, VIP, TOMM22, FANCI, IGSF5, DNAJB13, MAK16, MRGPRX3, UGT2B10, EPHA2, SYS1, SOAT2, YKT6, ABL1, DYRK1A, RAB17, IRF2, KLHL7, CENPM, ZSCAN5B, GPR39, CARMIL2, GUCY1A1, TMEM185B, ABCD2,
DPEP3, TBC1D7, RNF144A, CXorf66, TMEM63C, HAUS3, CHAC2, TRPV2, BPIFC, MED25, ADIPOR1, PHF12, MPZ, PDZRN4, PNMA2, STAT4, SCAMP2, NRM, TCEAL5, SYT12, IFFO1, PDIA5, PTPN13, YIPF6, EDC4,
ZNF326, FUT7, CACNG2, BICDL2, WDR62, PYGO1, ATG9A, CLBA1, EPPIN-WFDC6, SEL1L3, RAB19, PATJ, PADI4, DPM2, GNRHR, ALKBH8, COA8, ITPRID1, KRIT1, SH2D4B, GPATCH8, LANCL1, BMF, TMEM119, CDCA8,
PRSS33, NLN, MRPL21, CYP24A1, CYP17A1, PEX11G, MAB21L4, TMEM196, DLG4, PPP2R5E, CAVIN2, PRKAG1, POMGNT1, C1RL, MYOF, LRFN5, RAPGEF1, PCK2, HNF1B, C11orf86, CIMAP2, AXDND1, CPSF7, PREX1, ADGRF5,
SERPINF2, INSR, USP43, CNOT2, RC3H1, HLF, QTRT1, THOC3, DMTN, R3HDM1, EXOC4, UBE3C, LPAR4, PRRG3, MAGI2, TMEM69, SULT1B1, SNX2, EHHADH, ADAP1, TMEM60, PSMD2, RAPGEF2, RBFA, PDS5A,
DHPS, GAB3, ASXL3, LIN52, EBAG9, MEGF8, ANXA6, CABIN1, RBM10, RPTN, TIMM44, H2BC10, CIMIP6, ABCB9, CIB1, FBXL8, ADRA1D, AARS1, PSMG3, EPAS1, KLK9, MMP1, TGS1, DLG1, ATP8B2,
TNRC18, SEPTIN6, DMWD, HABP2, METTL3, TMEM184C, FERRY3, PRPF40B, CELA2A, BHLHE23, C4orf46, AGO1, NEURL4, MTOR, CD7, MEF2A, MAD2L2, FIZ1, SUGP2, EIPR1, SAYSD1, SAMD8, FBXL14, IL9R, GNB5,
FAM135A, PYROXD1, RNF43, TOE1, OR7C2, ANPEP, KIF26A, ORAI2, TIMM17B, METAP2, IFT70B, MLANA, PLOD2, HACD4, CCND3, C1QTNF9B, NR2F2, CTDP1, SPOUT1, H2BW2, LHX4, GXYLT1, IGF1, TRA2A, NMUR2,
PRXL2A, FKRP, FKBP5, ARFGAP3, CALHM6, LIPK, ATXN2, CCDC18, TAX1BP3, ZFP82, BANP, SNX13, LTBP4, ZNF22, KRT77, SARS2, NMRK2, CLK4, DTX2, AGPAT1, CHST14, HSPBAP1, HPDL, UNC13D, F13A1,
TAF15, ERAP1, RCOR1, PDCD1LG2, YIF1B, PXMP2, CYS1, MIMS2, ASB1, ZIC4, MRPS23, MAP9, DR1, HOXA9, ZBTB2, ARL3, ICA1, SFXN3, SFT2D2, USPL1, LIMS1, SLC34A3, EYA4, CHD3, PMM1,
HTRA3, GRIA3, POLR3H, SNX12, ZC3H6, MRPS18B, MED21, RNF212, ILRUN, VPS37B, ARHGAP15, EPB42, ZNF595, IFT20, TSC22D2, TCIRG1, MPP2, NDP, STEEP1, NWD2, WWP2, CYB5D2, ZNF282, SLC46A1, NUDT12,
SNF8, FAM220A, ARL5C, LRRC7, KLF10, CDK8, HSPB7, ZNF830, MED17, DNAJC28, TAS1R2, RLF, CSNK2A1, GSTK1, CYREN, PSMB10, IGSF8, WDR83, WDR82, INSIG2, LIMK1, KIF27, IGF2BP3, RRP7A, LIMD2,
NR1I3, PDHA1, SPRTN, LMBRD1, APBA3, LSR, KLHL2, C1QC, KNSTRN, SKIC8, C8orf74, SOCS3, APP, ARFIP2, ZNF613, MOCS3, GSTO2, ARCN1, FAM171B, YARS1, DNAJC4, BCR, POP5, ANGEL1, MDFI,
EPS8L2, ARFGAP1, SQOR, MTA3, DNAJC8, MNT, MYBPHL, DHX57, PLEKHO2, CCDC82, NUDT22, CYP39A1, NCAPG, FOXS1, BCL9, NOL3, VPS8, EMCN, NAF1, UBE2L6, EPN2, VNN1, KCNV1, HSD3B7, DPEP2,
MTARC2, THAP1, RAB11FIP2, GTF3C5, ALX1, GASK1B, CIMIP2B, TMEM177, VTI1A, COMMD4, SYNGR2, COLGALT1, DYNC2H1, LRG1, TMEM11, TBCCD1, STUM, AKT2, LARS1, MRPL4, CEBPE, TUBGCP2, POLR3GL, VSTM2B, CASP16P,
CHST15, ERICH1, CITED2, PPP2R3C, P2RY12, FZD1, DHRS9, MAPK8IP1, PGLS, OPCML, SNRNP200, MELK, EID2, PGRMC2, CCDC117, PEBP4, CYP4F8, RSPH4A, ANKRD16, SLC10A3, AJAP1, EPO, TRIAP1, PPIC, SEL1L,
INTS6, SLC27A5, C1QTNF7, GREB1L, COQ9, ATP6V1G2, DTNBP1, DISP2, ZDHHC16, NOC4L, MAP3K8, DBX2, PPARG, CREB1, VANGL1, MTHFR, KRT1, IL1R2, C8orf82, CA8, MTX1, EGFR, TFAP2C, SLX4, SH3RF3,
LIFR, PLCH1, P2RY6, OSBPL8, SLC9A9, SNRPB2, TMED7, PRKD3, TRIL, STAM, CSAD, CILK1, IQCJ, SPOP, RAB44, SLC19A3, MCRIP2, RAB2B, MKKS, TYRP1, HMX2, CD28, HMGXB3, MYBPH, EFCAB11,
GATA6, TBC1D1, PGGT1B, SLC5A12, ZBTB44, ZC3H3, SCFD2, INPP4A, TOLLIP, C16orf46, POLI, AMD1, ZNF296, USP15, AGBL1, ARHGEF25, CFAP91, YAE1, NRAS, ONECUT1, GPBAR1, IL17RA, PRKX, PRSS58, KCNB1,
APOBEC4, POMK, ADORA1, EPS8L1, IRX6, ARID5A, MLYCD, F9, C11orf68, LPAR2, RTN4RL1, LRRC8B, TIPE2, RNASE1, MRGPRX4, CD207, RHOC, IMP3, F7, USP25, TMEM38A, TMEM144, RGS8, ECI1, SLC15A3,
FST, PAPSS2, SIK3, TCEAL6, EPC2, CHCHD5, SGK2, AOC3, EIF1AD, CIP2A, MLIP, C10orf71, IGFBPL1, PUS3, ACVR1C, NT5C1B, CBLB, MEI4, SDF2L1, HEATR3, LIG4, PRDM10, RARA, CDK9, IPO8,
GAS2L3, GBP7, MEGF6, ST14, SH3TC2, TUT4, PIGS, NUMB, OSGIN2, LRRC30, ALOX12B, SAMD4B, LTB, SHROOM2, IKZF3, C2orf68, PDE7A, MTMR12, CEACAM19, CHRAC1, SEC23IP, DHRS3, NAALADL2, XCL1, PDZRN3,
LECT2, KIF2B, ADAM10, ANO2, THBS1, TRAPPC2L, TNS3, LIPN, SMOX, CPXCR1, ZFYVE27, N4BP3, SOAT1, CCNO, TEP1, ROBO3, RHOBTB2, LRRK1, ZNF697, GARRE1, TPRKB, ADCK2, GPBP1, SAP30BP, PKN3,
ADPGK, NQO2, HELT, COCH, BATF3, P2RY1, IFNE, SLC9A5, UTP11, GJA3, IL24, ACRV1, TAF5L, DDX31, LPXN, ADPRHL1, UPK1B, XPA, SPIB, P2RX5, KRT23, CEMIP, TXLNA, GPR45, CDKL4,
SPATA4, FAF1, CPS1, MTNAP1, AURKA, MST1R, FBXW8, PALM3, GNB1L, KIAA1614, UBQLN2, IAH1, ATAD2, ASIC2, REN, TRPA1, STN1, TACR2
